PD134848
Homo sapiens, Probes & Drugs

Targets (8):
- F10 (coagulation factor X): covalent
- F2 (coagulation factor II, thrombin): biochemical pActivity 6.1
- KLK4 (kallikrein related peptidase 4): biochemical pActivity 7.4
- KLK8 (kallikrein related peptidase 8): biochemical pActivity 6.9
- NGFG: biochemical pActivity 6.09
- PLAT (plasminogen activator, tissue type): biochemical pActivity 4.36
- PLAU (plasminogen activator, urokinase): covalent; biochemical pActivity 6.08
- PLG (plasminogen): biochemical pActivity 4.52
